Organism: Homo sapiens
Source: Harmonizome dataset GO Molecular Function Annotations 2023
Set type: molecular function
Association: gene-molecular function associations from curated gene annotations
Measurement: association by literature curation

Genes (54):
ABRAXAS1, ABRAXAS2, AGAP3, ASCC2, ATRIP, BABAM2, BAG6, DEPDC1B, DZIP3, EPS15, FAAP20, HDAC6, IKBKE, IKBKG, MINDY1, MINDY2, MPND, OPTN, OTUD7A, OTUD7B, PARP10, PRPF8, PSMD4, RAD18, RAD23A,
RAD23B, RNF168, RNF169, RNF31, SHARPIN, SPRTN, SQSTM1, TAB2, TAB3, TNFAIP3, TNIP2, TNIP3, TOM1, UBL7, UBQLN1, UBQLN2, UBQLN3, UBQLN4, UBQLNL, UBXN1, UFD1, UIMC1, VCP, WDR81, ZBTB1,
ZFAND2B, ZFAND6, ZRANB1, ZRANB3

Set: polyubiquitin modification-dependent protein binding
Interacting selectively and non-covalently with a polymer of ubiqutin. (Gene Ontology, GO_0031593)
Link: http://amigo.geneontology.org/amigo/term/GO:0031593
